MAPK14 (mitogen-activated protein kinase 14)
Homo sapiens, KEA3, STRING.bind library

Content: physical partners from STRING

Interacting proteins (97):
- DUSP9 (dual specificity phosphatase 9)
- FHOD1 (formin homology 2 domain containing 1)
- CDC42 (cell division cycle 42)
- TCEAL1 (transcription elongation factor A like 1)
- SIK1 (salt inducible kinase 1)
- TCF3 (transcription factor 3)
- RAP1B (RAP1B, member of RAS oncogene family)
- CUL7 (cullin 7)
- RAC1 (Rac family small GTPase 1)
- CTNNB1 (catenin beta 1)
- TXNIP (thioredoxin interacting protein)
- MAPKAPK2 (MAPK activated protein kinase 2)
- CDH15 (cadherin 15)
- MAP2K3 (mitogen-activated protein kinase kinase 3)
- MAPKAPK5 (MAPK activated protein kinase 5)
- PRKG1 (protein kinase cGMP-dependent 1)
- IQGAP1 (IQ motif containing GTPase activating protein 1)
- DLG3 (discs large MAGUK scaffold protein 3)
- NFATC1 (nuclear factor of activated T cells 1)
- IGDCC4 (immunoglobulin superfamily DCC subclass member 4)
- CNBP (CCHC-type zinc finger nucleic acid binding protein)
- MARCKSL1 (MARCKS like 1)
- TAB1 (TGF-beta activated kinase 1 (MAP3K7) binding protein 1)
- DUSP16 (dual specificity phosphatase 16)
- MKNK1 (MAPK interacting serine/threonine kinase 1)
- DLG2 (discs large MAGUK scaffold protein 2)
- CDK12 (cyclin dependent kinase 12)
- MKNK2 (MAPK interacting serine/threonine kinase 2)
- CDC14B (cell division cycle 14B)
- HTRA2 (HtrA serine peptidase 2)
- RPS6KA4 (ribosomal protein S6 kinase A4)
- LAMTOR3 (late endosomal/lysosomal adaptor, MAPK and MTOR activator 3)
- PRTG (protogenin)
- ADAM17 (ADAM metallopeptidase domain 17)
- ABL1 (ABL proto-oncogene 1, non-receptor tyrosine kinase)
- RAC3 (Rac family small GTPase 3)
- CDH4 (cadherin 4)
- CDK13 (cyclin dependent kinase 13)
- RAP1A (RAP1A, member of RAS oncogene family)
- PPP2CB (protein phosphatase 2 catalytic subunit beta)
- HRAS (HRas proto-oncogene, GTPase)
- CDH2 (cadherin 2)
- OBSCN (obscurin, cytoskeletal calmodulin and titin-interacting RhoGEF)
- VCL (vinculin)
- MAPKAPK3 (MAPK activated protein kinase 3)
- BNIP2 (BCL2 interacting protein 2)
- HBP1 (HMG-box transcription factor 1)
- RAF1 (Raf-1 proto-oncogene, serine/threonine kinase)
- MAP2K6 (mitogen-activated protein kinase kinase 6)
- KRAS (KRas proto-oncogene, GTPase)
- NEB (nebulin)
- CCDC8 (coiled-coil domain containing 8 subunit of 3M complex)
- YWHAZ (tyrosine 3-monooxygenase/tryptophan 5-monooxygenase activation protein zeta)
- PEA15 (proliferation and apoptosis adaptor protein 15)
- DUSP10 (dual specificity phosphatase 10)
- SAG (S-antigen visual arrestin)
- A1BG-AS1 (A1BG antisense RNA 1)
- MAPK8IP2 (mitogen-activated protein kinase 8 interacting protein 2)
- AIMP1 (aminoacyl tRNA synthetase complex interacting multifunctional protein 1)
- TP53 (tumor protein p53)
- SPEG (striated muscle enriched protein kinase)
- RAC2 (Rac family small GTPase 2)
- MEF2C (myocyte enhancer factor 2C)
- CDON (cell adhesion associated, oncogene regulated)
- TRIO (trio Rho guanine nucleotide exchange factor)
- FN1 (fibronectin 1)
- LRRK1 (leucine rich repeat kinase 1)
- RNASE1 (ribonuclease A family member 1, pancreatic)
- CDX2 (caudal type homeobox 2)
- RRP1B (ribosomal RNA processing 1B)
- FGFR1 (fibroblast growth factor receptor 1)
- SDK2 (sidekick cell adhesion molecule 2)
- PTPDC1 (protein tyrosine phosphatase domain containing 1)
- CDC14A (cell division cycle 14A)
- PPP2CA (protein phosphatase 2 catalytic subunit alpha)
- CTNNA2 (catenin alpha 2)
- DUSP1 (dual specificity phosphatase 1)
- DUSP23 (dual specificity phosphatase 23)
- MAZ (MYC associated zinc finger protein)
- DLG1 (discs large MAGUK scaffold protein 1)
- MAP2K1 (mitogen-activated protein kinase kinase 1)
- MEF2A (myocyte enhancer factor 2A)
- ARAF (A-Raf proto-oncogene, serine/threonine kinase)
- SPAG9 (sperm associated antigen 9)
- MAP2K5 (mitogen-activated protein kinase kinase 5)
- CDK5RAP3 (CDK5 regulatory subunit associated protein 3)
- RRAS2 (RAS related 2)
- NRAS (NRAS proto-oncogene, GTPase)
- MEF2B (myocyte enhancer factor 2B)
- MEF2D (myocyte enhancer factor 2D)
- CTNNA1 (catenin alpha 1)
- MAP2K2 (mitogen-activated protein kinase kinase 2)
- LRRK2 (leucine rich repeat kinase 2)
- MAPK11 (mitogen-activated protein kinase 11)
- BRAF (B-Raf proto-oncogene, serine/threonine kinase)
- OBSL1 (obscurin like cytoskeletal adaptor 1)
- CDKN3 (cyclin dependent kinase inhibitor 3)
